# deep gray layer of SC

Organism: Mus musculus (genes given as human orthologs)
Source: Harmonizome dataset Allen Brain Atlas Adult Mouse Brain Tissue Gene Expression Profiles
Set type: tissue
Association: gene-tissue associations by differential expression of gene across tissues
Measurement: gene expression by in situ hybridization

High expression (211):
EDEM3 CDKL1 MTHFS NR2E1 WDR73 SRPK3 VN1R4 NETO2 CYSLTR2 CALCRL EDNRA PLAC8L1 ANGPT4 SLFN12L TSSK2 NEUROD4 PCDH18 TMBIM4 C8orf76 EIF4EBP2 TIPARP RNASE12 VAMP4 ACTBL2 TRAF4
PDE8A CCR10 C1orf162 IFNA4 RASL12 BNC2 GBP5 LYPD6B PPIL4 SEMA4D TXNDC8 ABCB4 VWC2 DZIP3 SPMIP5 RNASE11 LRRC61 GPRASP1 GKN2 RIPOR3 MPL CDCA5 ADRA2B MARCHF11 POFUT1
SLC12A5 TMEM170A TINF2 NPAS1 SENP8 NEK3 PLSCR5 UBE2E1 PRSS41 EPHB1 LY6G6D PITX2 ZNF692 ANKK1 MICB NUP35 NBAS PCDHGA2 PTRHD1 CACHD1 NAGLU NPAS3 IL7R PIGH INCA1
ABO SLX4IP MAB21L1 ZNF627 TLCD2 WRN FYTTD1 KHDRBS2 AP1S2 NDC80 TAC1 VSIG10L PPP2R3A KRT81 CA14 EFHC1 NFKBIB ERMARD DHX36 PHTF1 NCDN LRRC3C NPNT MEIOB CEP192
RND1 LYPD4 TAS2R16 NR2F2 SLC5A12 SMG6 ACTN2 SFRP4 PKIB PPA2 OPLAH GABRR1 PPP3R2 HGF CNTLN SRL TCERG1 PCM1 DNAJB7 IL33 GXYLT1 LLGL1 ASGR2 CTPS1 SETX
AGO3 SEMA3F ACBD7 ZFP37 EME1 SPRR3 TMEM39A OTOS DPP4 MASTL SMARCD3 SLCO4C1 BFSP1 NOVA1 DDO CABCOCO1 GPT2 TECR ZIC3 PPARA UBQLN2 TMEM154 VWA5B2 CCP110 COL16A1
ARID1B PCID2 HSF4 PRPF4 MBNL1 TTPA DNAJC27 FAM227B CDH24 GFOD2 RAB33B EPHA10 SLC25A29 PTCHD3 BEND6 ESRP2 CLDN7 KLHL1 IFNGR2 PDCD2L C10orf71 CSTF2 HEPACAM2 CLSTN3 AIP
DDR2 IFT122 PCDHB16 PLXNA1 MECP2 MECOM OPHN1 RNASE1 LRRCC1 DOP1B EXOC1 PFAS RUMY1 GTPBP4 TRPM7 KHNYN TMEM94 SCAF11 THOC7 PFKFB1 ZNF518B ODAM NKRF EPHA8 OTX2
FN3K MDGA2 DSCAM FGD1 FBXO7 MAP4K2 ZNF558 OCM C1orf53 MED1 USP40

Low expression (196):
STK4, EMCN, RAB3B, UFSP1, CRTC2, COQ8B, NSMCE1, ADI1, RNF224, DERA, TOR1A, GP9, ABHD2, ACCS, WDPCP, NT5DC2, RCC1L, METTL22, DHRS9, HSF2, ANXA7, ERAS, RPA3, IL16, CHIA,
TSR3, NTSR1, TADA2A, PTS, STARD8, DMBT1, KCNMB4, PWP1, CD28, ZXDC, VPS13C, DNAJA4, AMACR, RPL7L1, TMEM9B, RETREG1, ACTN4, LRRC58, DNASE2, NUF2, CAV2, DPEP1, DIPK1C, C10orf62, TNFSF8,
ACY3, ZNF672, TMEM185B, LARP1, SLC9B1, MORN3, C8G, CXCL10, RBP4, ZNF474, BCL2A1, CYP2C18, CFAP65, PKP2, PPFIA2, HOMER2, MCRS1, GEMIN4, GGT1, PAX6, CARM1, DNAL1, ANGPT2, SLC23A3, SMAD3,
PRSS23, TRPC6, RNPS1, UCP2, PHF21B, RNF167, ADRA1A, FABP6, TSPAN31, TOMM6, SVBP, EPX, BPIFB1, SPACA1, FRG1, CMPK1, SLC39A2, SPPL2C, NUCB2, F9, FOXG1, CSRNP2, CFAP418, GSTA3, POU2F3,
ENO4, SLC41A3, YAP1, TLR6, TM6SF1, FNDC3B, RFC4, FGF6, EGLN2, SPEF2, MYBPC3, RIN2, YBX1, AP4M1, BPIFC, SRPX, PRRC1, ISY1-RAB43, LCLAT1, SLC30A4, NCSTN, ANXA13, TTLL3, BHLHA15, ARF3,
SYTL4, CD207, CASQ1, C19orf25, BLOC1S3, OR51F2, SETDB2, GCC2, GPR174, LANCL2, TSPAN33, CIMAP1C, NDST1, GALNT4, RPN1, NFIL3, THUMPD1, ZNF148, BCDIN3D, ITGA1, GASK1A, GABRA6, ACTL7B, VMA22, EARS2,
WDR25, EFL1, TMEM237, FGD2, DAPK2, DNAH2, MOB1B, BAIAP2L2, JMJD8, SCAMP4, B3GALNT1, SLC16A10, SULT1C2, REEP6, METTL24, NFU1, DCAF10, ADAM21, INHBE, MORC4, SLC4A11, CLCA1, UGT2A3, NEUROD1, EDDM3B,
ADAMTS7, AIMP2, USP43, VCL, YIPF7, HSD3B7, EEFSEC, C1orf35, CDH26, SLC25A31, SMG5, ACADM, NPY2R, QRICH1, CHCHD6, BCORL1, SMYD4, MYO5B, SLC7A1, PPM1D, LEO1
